miR-200bc-3p/429
Homo sapiens, TargetScan Human 7.2

Method: predicted from conserved seed matches in 3' UTRs; 8mer sites are usually the strongest, then 7mer-m8 and 7mer-A1

Predicted targets whose best site is 7mer-a1 (141):
NTPCR WASF1 FBXL16 CREB1 LPIN2 PPP1R9A ONECUT2 SERPINC1 FAM168B LEMD3 PTDSS1 PDE7B CBX4 PRPF38B SENP5 KLF13 CDC42EP3 DNAJB9 GM2A CDH7 ARL5A PAPLN EFNA5 HECW2 GAD2
UGCG SCN5A ATXN1L CASKIN1 GDNF SHC1 MOCS1 RBM26 PRKCA HYCC1 STXBP6 CDK19 JADE3 NEDD4L NIPBL DCAF5 LHX9 ABCA1 BICD2 MXI1 CAMK2D LMO4 GRIP1 CHST2 GREM2
SEPHS1 DHX9 CASK CCNA2 PROX1 ARL6IP6 CBX8 DESI1 HSPE1-MOB4 TJP1 LIMK1 ETF1 CADM1 IRS1 PFN2 DMD MYZAP TPCN1 SELENOK IAH1 FGF18 TEC MRPS25 SOAT1 ELAVL4
LRIG1 FOXN2 MXD4 CGGBP1 GFI1 MOB4 NDNF CELF2 YWHAQ FYN EP300 MBNL1 CFAP97 NKD1 CHSY1 SETD7 USP47 KSR1 ARL2BP DDIT4 COL4A3 PCDH19 OSR1 NFIC ZFX
FAM107B UBE2J1 ARIH2 HEG1 SLC5A3 RNF11 RLIM ZFHX4 CAND1 SAMD8 DR1 GLG1 PLEKHA6 ARL3 CTBP2 CKLF JMY BCL9 BBX ING2 GATAD2B TRPV3 MARCHF6 ELK3 SNX30
MAF PPP1CB GAB1 TLN1 SIK2 ZC3H12C KCNK12 EIF3J PTPN12 AFF4 ZNF395 SPRED1 ZNF771 STYX PTPN11 SH3GL1

Predicted targets whose best site is 7mer-m8 (684):
AAK1, ABAT, AC068987.1, ACE2, ACTR1A, ACTR3, ACVR1C, ACVR2B, ADCY2, ADD3, AEBP2, AFF1, AGAP1, AGFG1, AHNAK, AKAP2, AKT2, AL035425.2, AMOTL2, ANK3, ANKH, ANKRD28, ANKRD52, ANLN, ANO6,
ANP32B, AP5M1, APAF1, APLP2, APOO, ARGLU1, ARHGAP19, ARHGAP26, ARHGAP6, ARHGDIA, ARHGEF1, ARHGEF17, ARHGEF3, ARID4B, ARID5B, ARIH1, ARL14EPL, ARRDC3, ASAP1, ASF1A, ASH1L, ASXL3, ATF7IP, ATP11B, ATP2A2,
ATP6V0A2, ATXN1, AUTS2, AVL9, B3GNT2, BACH2, BAG5, BAG6, BASP1, BAZ2B, BCL11B, BCL2, BCLAF3, BDP1, BHLHE41, BLTP3A, BMI1, BNC2, BPNT2, BPTF, BRMS1L, BRWD1, BTF3L4, C2orf15, C2orf68,
C6orf62, CAB39, CACHD1, CACNA1C, CACNA2D1, CACUL1, CAMSAP2, CASD1, CASTOR2, CASZ1, CBL, CCDC117, CCNJL, CCNT2, CCSER1, CDC27, CDH11, CDK12, CDK13, CDK16, CDKN1B, CDR2, CDR2L, CDX4, CDYL2,
CEBPD, CERS6, CERT1, CHD1, CHD2, CHD9, CHST9, CHSY3, CILK1, CITED2, CKAP4, CLASP1, CLOCK, CNN3, CNNM2, CNOT4, CNOT6, CNOT7, CNTFR, CNTN4, COL9A3, COMMD3-BMI1, CORO1C, CPT1A, CREB5,
CSMD3, CSRNP3, CTDSPL2, CTNND2, CUL4A, CYP1B1, CYRIB, DACT1, DAG1, DCAF7, DCBLD2, DCDC2, DCUN1D1, DDX3X, DDX3Y, DENND2C, DENND5A, DFFA, DGKA, DHX36, DIRAS2, DLGAP2, DMRT2, DNAJC18, DNAJC5,
DNMT3A, DNMT3B, DOT1L, DUSP7, DYRK2, DZIP1, E2F3, EED, EGR3, EIF2B5, EIF2S1, EIF4E, EIF4E3, EIF5B, ELAVL2, ELF2, ELOC, ENDOD1, ENSA, ENSG00000241489, ENSG00000265303, EPS8, ERBB4, ERC1, ERGIC2,
ERI1, ERLIN1, ERN1, ERRFI1, ESRP1, ETS1, ETS2, ETV5, EXOC6B, FAM219A, FAM241A, FAM8A1, FBXL17, FBXO22, FBXO30, FBXW11, FBXW2, FERMT2, FGD1, FGF10, FGF12, FLII, FLJ20373, FMR1, FN1,
FNBP4, FNDC3B, FOSL2, FOXF2, FOXK1, FOXP1, FREM2, FRMD4B, FRMD5, FRS2, FSAF1, FSCN1, FSTL1, FSTL4, FUBP1, FUBP3, FUT4, FXR1, FXR2, G6PC1, GABBR2, GABRB3, GAL3ST1, GALNT2, GAN,
GATA2, GATA4, GBX2, GDF6, GDI2, GLCCI1, GLI3, GLIPR2, GLIS2, GMFB, GNA13, GNAQ, GNPDA1, GOLGA1, GOLGA7, GOLIM4, GOLM2, GPC6, GPR107, GPR146, GPR158, GPR173, GPR27, GRAP2, GRIN2A,
GRK5, HAS2, HCCS, HCFC2, HCN1, HDAC4, HDHD2, HIC2, HIPK1, HIPK2, HIVEP3, HLF, HNF1B, HNRNPD, HNRNPH1, HNRNPK, HNRNPU, HS2ST1, HS3ST3A1, HSPA9, IER5, IGF2R, IGSF3, IL6ST, INHBA,
INTS6L, IQCJ-SCHIP1, IQSEC2, ITM2B, ITPR1, ITSN1, JAG2, JAKMIP3, JKAMP, KANK1, KATNAL1, KBTBD6, KBTBD8, KCMF1, KCNB1, KCND2, KCND3, KCNJ15, KCNQ4, KCTD15, KCTD16, KDM1B, KDM3B, KHDRBS1, KIAA0040,
KIF13A, KIF26B, KLF10, KLF12, KLF3, KLF4, KLF6, KMT2C, KMT5B, KRAS, LAMC1, LARP1B, LATS2, LBR, LCA5, LEPROTL1, LFNG, LIN7B, LMO7, LPAR1, LPIN1, LRP4, LRRC8A, LRRTM3, LYPLA2,
LYSMD3, MAFG, MAP1B, MAP3K5, MAP4K3, MAPK1IP1L, MATCAP2, MBLAC2, MBNL3, MBOAT2, MCC, MCFD2, MED1, MED13, MEF2D, MEX3B, MEX3D, MFAP5, MFHAS1, MGA, MIEF1, MLEC, MLLT3, MMP16, MOSPD2,
MRTFB, MTF2, MTFR1, MXD3, MYB, MYLK, MYPN, MYT1, NACC2, NAPB, NBR1, NCAM1, NCMAP, NCOA3, NCOA7, NCS1, NDN, NDST1, NEDD1, NEGR1, NEK9, NEO1, NFASC, NFIB, NIP7,
NKAP, NLGN4X, NR2C2, NR3C1, NRBF2, NREP, NRG1, NRIP1, NRP2, NTF3, NUDT3, NUFIP2, NUMB, NUP153, NUP35, NXPH1, NYAP1, OCLN, ORMDL3, OSMR, OTUD4, PAG1, PAK3, PAK6, PALM2AKAP2,
PALS1, PAM, PAN3, PAQR5, PARD6B, PBX3, PCDH8, PCMTD1, PCNP, PCNX1, PCSK5, PDPK1, PDS5B, PEDS1, PEDS1-UBE2V1, PFDN4, PHF12, PHF21A, PHF6, PHLDB1, PI4K2B, PIGM, PIK3CA, PIK3CB, PIKFYVE,
PIN1, PIP4K2A, PIP4K2B, PISD, PKP1, PLCL1, PLCXD3, PLEKHM3, PLK2, PLPP3, PLPP6, PLS3, PLXNA2, PLXNC1, PMPCB, POGLUT2, POLR1F, POU6F1, PPFIBP1, PPP1R12B, PPP1R9B, PPP2CA, PPP2R5C, PPP4R2, PPP6C,
PPP6R3, PRDM1, PRDM16, PRKAB1, PRKACB, PRKAR1A, PRKAR2B, PRMT7, PRRG4, PSAT1, PSME4, PTBP1, PTCH1, PTCHD3, PTEN, PTGDR, PTHLH, PTP4A1, PTPN13, PTPN14, PUM2, R3HDM2, RAB18, RAB21, RAB23,
RAB37, RAB3B, RAB7A, RABEP1, RAC1, RANBP10, RAPGEF1, RASSF8, RBFOX1, RBFOX2, RBM12B, RDH10, REEP1, REL, RELCH, RELN, REV1, RFX7, RHOA, RHOT1, RIMS2, RIMS3, RIPK2, RLF, RNF169,
RNF2, RNF24, RNF38, RPE, RPS6KA2, RPS6KA3, RSPRY1, RSRC2, RUNX1T1, S100PBP, SAR1B, SBF1, SCAMP1, SCD, SCHIP1, SCN1A, SCN2A, SCN8A, SCOC, SDC2, SDK2, SEC24A, SEC31B, SEC61A2, SECISBP2L,
SEMA3F, SEMA6D, SERINC1, SETD9, SGIP1, SHROOM2, SIAH1, SIN3A, SINHCAF, SIRAL1, SIX3, SLC16A10, SLC23A2, SLC2A14, SLC2A3, SLC30A10, SLC30A5, SLC31A1, SLC35E2A, SLC35E2B, SLC38A4, SLC39A14, SLC4A4, SLC6A6, SLF2,
SMAD2, SMAD7, SMAD9, SMARCAD1, SMARCD1, SMG8, SMIM5, SMURF1, SMURF2, SNAI2, SNAP25, SNTB2, SOX1, SOX2, SOX6, SP1, SPAG9, SPART, SPAST, SPATS2L, SPRYD4, SPTSSA, SRF, SRGAP1, SRRM4,
SRSF1, SRSF10, SRSF2, SSR3, ST3GAL2, ST6GALNAC5, ST8SIA3, STARD13, STRN, STRN3, STX1A, SUGT1, SYNJ2BP, SYS1, SYT1, TAF1D, TAF4, TAFA5, TAOK1, TAOK3, TARDBP, TBC1D22B, TBK1, TBP, TCF4,
TEAD1, TENM1, TENT5C, TFAP2A, THRB, THSD7A, TIAL1, TIGD2, TLL2, TMCC1, TMEM14A, TMEM164, TMEM17, TMEM170A, TMEM170B, TMEM178A, TMEM237, TMEM245, TMEM33, TMOD3, TOB1, TOR1AIP1, TP53INP1, TRAPPC14, TRAPPC8,
TRHDE, TRIM2, TRIM44, TRIM62, TRIO, TRMT10B, TRPM3, TTC33, TTC5, TUBB3, UBE2B, UBE2D1, UBE2I, UBE2V1, UBN2, UBQLN1, UBXN7, UNC119B, USP31, USP6NL, VASH1, VCPIP1, VEGFA, VLDLR, VTI1A,
VTI1B, WAPL, WBP1L, WDFY3, WHAMM, WIPF3, WNK3, WWC3, XIAP, XKR4, XKR6, YME1L1, YOD1, YWHAB, ZBTB12, ZBTB16, ZBTB20, ZBTB5, ZBTB8B, ZC3H15, ZC3H6, ZDHHC17, ZDHHC18, ZFAND5, ZFPM2,
ZIC3, ZNF236, ZNF280C, ZNF362, ZNF365, ZNF423, ZNF516, ZNF532, ZNF711

Predicted targets whose best site is 8mer (371):
PLXNA4 PHTF2 CLASP2 NPNT ANGPTL3 RAPGEF2 ZNF662 ZEB2 SUZ12 NPC1 RPRD1A RTF1 OXR1 ROCK2 SRP72 WDR82 PTAR1 JCAD CEP85L USF3 SLIT2 SLC6A11 ABI2 NECTIN4 ARHGAP20
MARCKS ZBTB8A SLC14A1 SLC35F4 GARRE1 ATL2 RBBP8 ABCC9 ULK2 PAIP2 JAKMIP2 DNAJC3 GPM6A SESN3 ZSWIM4 LCOR PI4KB KIAA0087 ELL2 DCUN1D3 SORT1 SYNCRIP GSE1 GRID2 DGKH
ZNF281 DLC1 GOSR2 CNKSR3 SYDE1 AP1S2 TENT4B C11orf87 FAM81A AMBRA1 TCAIM ZMAT3 CYTH3 PSPH CEP350 PPP1R18 FARP1 BICC1 LHFPL6 RAP2C TMX4 BRWD3 ZCCHC24 PCSK2 PAQR3
ADAMTS3 HSPA13 EVI5 MIB1 SCRT2 CASR SWAP70 RASA2 GXYLT1 SULF1 CRKL OSTM1 CALU CEP97 PLPPR4 TIMP2 WDR91 GJC1 PLPPR1 NEK10 TBCEL SLK N4BP2 KRR1 HMBOX1
ELL PHB2 CUL5 SHROOM4 SEC23A NFYA MTSS2 CRTAP DNAJB5 WDR12 RAB8B USP25 MMD2 VASH2 CFL2 DIXDC1 HOXA5 GUCY1A1 ZNF292 KANK2 ZFAND6 SLC4A7 DNAJB14 PHF21B GPR63
NRBP1 GIGYF1 PAK5 MSL2 SLC16A2 TMEFF2 MOSMO RAB11FIP2 SERPINI1 PRKG1 IKBKB COPS8 GTF2E1 FRMD6 MED6 NOTCH1 SURF4 PPP2R5E SLC38A2 CEP41 NGEF ZMYM4 CCDC82 RALGPS2 AGO2
NOVA2 MINDY2 FBXO33 PCLAF DOCK4 FLI1 DTNA NCOR2 ADCY9 AMFR FOXG1 NECTIN1 ANO5 MYCN CLIC4 KMT2E FIGN FBXW7 FOXF1 RND3 PLCG1 TLN2 HMGB3 CNEP1R1 THAP1
DPY19L1 GPATCH8 CLIP1 UBE2R2 WASF3 ESRRG COPS2 BAP1 FEZ2 ZBTB35 PTPN21 ZNF148 HAPSTR1 TRMT9B CCDC186 PKIA ATAD2B INTS8 XKR8 WIPF1 CDYL LMAN1 DCAF17 SLC6A17 RIMKLB
IPO8 RUSC2 CYTH1 ZC3H4 ATMIN RAB4A MATR3 EMB SGCE MYO9A SCN3B MARCHF8 RAP1B CCDC177 B4GAT1 RECK NR5A2 USP46 ADIPOR2 PPP1R10 ATP11C CSNK1G3 MAP3K1 FHOD1 SIX1
USH2A MMD POLK MAP4K4 ACVR2A MAPRE1 FLT1 TBX5 AFF3 MARF1 PARD3B RANBP9 PALM2 SYNJ1 JAZF1 UBE2W MGAT2 VAT1L DACH1 LOX SLC6A1 MBD5 CCNYL1 SH3PXD2A RIC1
KLHL3 ZBTB38 SYVN1 TSC22D2 EGLN1 RPS6KB1 PKD1 ELK4 NFIA KLHL14 YWHAG CECR2 PHACTR3 GABPA CBX5 NAB1 ZNF217 PPFIA1 DUSP1 ZYG11B RBM20 JUN LRP1B A1CF TXLNG
PDIK1L RBFOX3 SBSPON ELMOD2 QKI KDR TSC22D1 GNAI3 ANGEL2 OSBPL11 FRMD4A GREB1L ERG LRP1 SNAPC1 ROBO2 PAPOLG CALHM1 WDFY2 ARID4A SOX5 HIPK3 SFXN1 CCNJ RGL1
CDH20 PEAK1 FAT3 CPED1 INPP4A SPATA2 EFNA1 CLIP2 KDM7A C6orf120 PPP2R2C GIT2 PPM1F WDR45B TP73 TOGARAM1 MIER3 TUBB TMEM229B MSN TMPPE CHN2 TRIM71 SOCS6 ZBTB7C
SLC1A2 DENND5B PSIP1 UBA6 SESN1 NPTX1 YPEL2 KRT80 USP27X NCOA2 SLC24A4 CELF1 NUDT4 CDH6 CDC73 IFIT5 MAP2 NOVA1 NANOS1 ZEB1 PITPNM3 CDK2 SLITRK1 HOOK1 TAF12
EFNB2 KLF9 TLCD5 ZNF697 ZCCHC14 MPRIP PMAIP1 TBC1D12 CHRDL1 IMMP2L USH1G CHMP5 ZNF652 CDK17 TRIM33 TBL1XR1 GPRIN3 CNST NOG HS3ST1 THRA
